Organism: Homo sapiens
Source: Enrichr library Rummagene kinases
Set type: gene sets mined from supplementary tables of open-access papers
Resource: https://rummagene.com/

Genes (61):
PARP3, TOP3A, FANCF, RAD54B, REV3L, FANCI, BRCA2, SMC6, ATRX, NEIL3, APEX2, MSH2, RAD51D, XRCC1, ERCC6, BRCA1, OGG1, SLX4, PRIMPOL, MLH1, ERCC4, EXO1, RECQL5, BARD1, TP53,
MNAT1, ATM, DNA2, MSH3, MLH3, ERCC1, POLD3, RIF1, ALKBH3, HFM1, POLQ, CHEK2, GTF2H1, POLK, TDG, APLF, PMS1, ERCC3, FANCB, POLG, PER1, BRIP1, HLTF, POLE4, SETMAR,
DCLRE1A, TP53BP1, RAD51B, DCLRE1C, POLI, POLE, PMS2, RAD50, PRKDC, FANCM, HERC2

Gene set: PMC10117685-Table1.XLSX-exome DDR-gene DDR1
Study: PMC10117685
